GO term: mitotic centrosome separation
Species: Homo sapiens
Database: Gene Ontology annotations
Description: Separation of duplicated centrosome components at the beginning of mitosis. The centriole pair within each centrosome becomes part of a separate microtubule organizing center that nucleates a radial array of microtubules called an aster. The two asters move to opposite sides of the nucleus to form the two poles of the mitotic spindle.
Identifier: GO:0007100
Parent terms: is a centrosome separation; is a mitotic cell cycle process; part of mitotic nuclear division
Aspect: biological process
Evidence codes: IBA biological aspect of ancestor; IEA electronic annotation; IMP mutant phenotype; TAS traceable author statement

Genes annotated directly (5):
- KIF3B (kinesin family member 3B): involved in, TAS PMID:16298999
- AURKA (aurora kinase A): involved in, IEA
- NUP62 (nucleoporin 62): involved in, IMP PMID:24107630
- NDE1 (nudE neurodevelopment protein 1): involved in, IBA
- NDEL1 (nudE neurodevelopment protein 1 like 1): involved in, IBA
